microRNA set: MOB3A
Species: Homo sapiens
Database: miEAA, NPInter mature

microRNAs (12):
- hsa-miR-125b-5p
- hsa-miR-423-5p
- hsa-miR-4319
- hsa-miR-4770
- hsa-miR-143-3p
- hsa-miR-186-3p
- hsa-miR-4644
- hsa-miR-125a-3p
- hsa-miR-6088
- hsa-miR-331-3p
- hsa-miR-4306
- hsa-miR-185-3p
